# NONMMUG001483

Organism: Mus musculus
Source: miEAA, NPInter mature

microRNAs (3):
- mmu-miR-758-3p
- mmu-miR-668-3p
- mmu-miR-153-3p
